Organism: Rattus norvegicus
Source: Gene Ontology annotations
Aspect: cellular component
Evidence codes: IBA biological aspect of ancestor

Genes annotated directly (2):
- Kmt2e (lysine methyltransferase 2E): part of, IBA
- Setd5 (SET domain containing 5): part of, IBA

GO term: Set3 complex
A histone deacetylase complex that is involved in transcriptional regulation. In S. cerevisiae, this complex consists of Set3p, Snt1p, Hos4p, Sif2p, Cpr1p, Hos2p, and Hst1p.
Identifier: GO:0034967
Synonyms: HDAC3 complex; SET3C
Parent terms: is a histone deacetylase complex; part of nuclear chromosome; part of chromatin
